# PMC5045215-pgen.1006334.s018.xlsx-p53 pathway-S10 Table Gene Set Enrichment Analysis GSEA For P53 And MYC Pathways Related To Figure 10B MYC

Organism: Homo sapiens
Source: Enrichr library Rummagene transcription factors
Set type: gene sets mined from supplementary tables of open-access papers
Resource: https://rummagene.com/

Genes (181):
DNTTIP2 TPRKB FDXR HMOX1 RAD9A ISCU CSRNP2 SAT1 JUN TCN2 GM2A CDKN2AIP HEXIM1 TAX1BP3 PROCR IER5 ANKRA2 INHBB PERP CDKN2B MXD1 SPHK1 CYFIP2 TSPYL2 CGRRF1
HINT1 CCP110 ZBTB16 BAX IER3 EPHX1 S100A10 AK1 S100A4 FAS APAF1 SLC19A2 BAIAP2 EPHA2 HBEGF TCHH FOS NUDT15 PPP1R15A ABCC5 RB1 DEF6 RCHY1 TM7SF3 COQ8A
BMP2 SLC7A11 UPP1 POM121C VAMP8 BTG2 FGF13 RNF19B PITPNC1 LIF RALGDS PMM1 POLH TRAFD1 ERCC5 IL1A CDKN1A VWA5A MDM2 DGKA TRIAP1 IP6K2 H2AC25 HSPA4L FAM162A
ZMAT3 DRAM1 PHLDA3 DDIT4 PPM1D TGFB1 CD81 CEBPA ACVR1B PDGFA SOCS1 POM121B STEAP3 PLXNB2 TRAF4 BTG1 FBXW7 RETSAT ITGB4 APP ABAT CD82 STOM ADA VDR
RPS27L PCNA CCNG1 IRAG2 RAP2B CASP1 SP1 FOXO3 MAPKAPK3 PTPRE ZFP36L1 TNNI1 RRP8 TGFA EI24 OSGIN1 DCXR IFI30 RPS12 GLS2 DDB2 DDIT3 PTPN14 KLF4 CCND2
HDAC3 SDC1 AEN POM121 LDHB TSC22D1 MKNK2 BLCAP TRIB3 SERPINB5 PLK3 CDKN2A NDRG1 SESN1 RHBDF2 EPS8L2 CCND3 BAK1 HRAS XPC TXNIP CTSD ELP1 SERTAD3 SEC61A1
RAD51C RPL18 RPL36 NINJ1 KIF13B PLK2 ATF3 KLK8 RXRA NUPR1 CDH13 TOB1 TAP1 F2R WWP1 GADD45A TNFSF9 ABHD4 ST14 TM4SF1 NOL8 PRKAB1 RGS16 SLC3A2 SLC35D1
NOTCH1 CTSF CDK5R1 H2AJ CCNK RRAD

Study: PMC5045215
